Organism: Danio rerio
Source: Gene Ontology annotations
Aspect: molecular function
Evidence codes: IBA biological aspect of ancestor; IEA electronic annotation; ISS sequence or structural similarity

Genes annotated directly (1):
- dohh: enables, IEA; ISS; IBA

GO term: deoxyhypusine monooxygenase activity
Catalysis of the reaction: protein N6-(4-aminobutyl)-L-lysine + donor-H2 + O2 = protein N6-((R)-4-amino-2-hydroxybutyl)-L-lysine + acceptor + H2O.
Identifier: GO:0019135
Synonyms: deoxyhypusine hydroxylase activity
Parent terms: is a monooxygenase activity; is a oxidoreductase activity, acting on paired donors, with incorporation or reduction of molecular oxygen; is a catalytic activity, acting on a protein
